Pathway: Signaling by BMP
Species: Rattus norvegicus
Database: Reactome, Enrichment Map gene sets
Identifier: R-RNO-201451.1
Note: members projected from human orthologs

Genes (29):
- Acvr2a (activin A receptor type 2A)
- Acvr2b (activin A receptor type 2B)
- Acvrl1 (activin A receptor like type 1)
- Amh (anti-Mullerian hormone)
- Amhr2 (anti-Mullerian hormone receptor type 2)
- Bmp10 (bone morphogenetic protein 10)
- Bmp2 (bone morphogenetic protein 2)
- Bmpr1a (bone morphogenetic protein receptor type 1A)
- Bmpr1b (bone morphogenetic protein receptor type 1B)
- Bmpr2 (bone morphogenetic protein receptor type 2)
- Cer1 (cerberus 1, DAN family BMP antagonist)
- Chrdl1 (chordin-like 1)
- Fstl1 (follistatin-like 1)
- Gdf2 (growth differentiation factor 2)
- Grem2 (gremlin 2, DAN family BMP antagonist)
- Inha (inhibin subunit alpha)
- Inhba (inhibin subunit beta A)
- Ski (Ski proto-oncogene)
- Smad1 (SMAD family member 1)
- Smad4 (SMAD family member 4)
- Smad5 (SMAD family member 5)
- Smad6 (SMAD family member 6)
- Smad7 (SMAD family member 7)
- Smad9 (SMAD family member 9)
- Smurf1 (SMAD specific E3 ubiquitin protein ligase 1)
- Smurf2 (SMAD specific E3 ubiquitin protein ligase 2)
- Tgfbr3 (transforming growth factor beta receptor 3)
- Ube2d1 (ubiquitin-conjugating enzyme E2D 1)
- Ube2d3 (ubiquitin-conjugating enzyme E2D 3)
